microRNA set: NONHSAG039347
Species: Homo sapiens
Database: miEAA, NPInter mature

microRNAs (23):
- hsa-miR-200a-5p
- hsa-miR-184
- hsa-miR-33a-3p
- hsa-miR-188-3p
- hsa-miR-377-3p
- hsa-miR-367-3p
- hsa-miR-186-3p
- hsa-miR-6866-3p
- hsa-miR-33b-3p
- hsa-miR-92b-3p
- hsa-miR-217-5p
- hsa-miR-151b
- hsa-miR-92a-1-5p
- hsa-miR-103a-2-5p
- hsa-miR-141-3p
- hsa-miR-10a-3p
- hsa-miR-211-3p
- hsa-miR-363-5p
- hsa-miR-204-3p
- hsa-miR-371a-3p
- hsa-miR-139-3p
- hsa-miR-25-3p
- hsa-miR-151a-3p
